# H4K5ac_IMR90 (part 2 of 2)

Organism: Homo sapiens
Source: Harmonizome dataset Roadmap Epigenomics Histone Modification Site Profiles
Set type: histone modification site profile
Association: gene-histone modification site profile associations by modification of histone near gene in cell or tissue
Measurement: histone DNA-binding by ChIP-seq

Genes, continued:
JPX, SSNA1, YIPF5, ACTL6A, CACTIN-AS1, WDR31, WSB2, KIF20A, SLC39A11, TCF12, FAM114A2, SSRP1, STAM2, IL12A, ZNF138, RMND1, DYNLRB2, CCDC110, MARCHF7, RNASET2, FIG4, CEP192, RPIA, SEC24B, CTH,
NPM1, ARMCX5-GPRASP2, SRPRA, ABCB8, XPO4, NOPCHAP1, SLC39A9, PABIR1, HTT-AS, MIR4676, TMEM234, C9orf50, HCG11, TTC23L, SUMF2, RNU11, MTRF1L, DPM1, GOLGA4, DHX30, NAA60, FAM234B, LINC00102, SLC2A2, INIP,
FOXM1, MRPL39, SBDS, PPOX, SKA1, NFAT5, TXNL1, FRS2, FBXO42, ZNF43, SPMIP4, BPTF, CA14, ETF1, HSD17B4, RAB4B, ATF6B, SND1, PTPA, FAM221B, SLC1A4, KIF9, LOC728752, ZNF326, SLC25A12,
FOXN2, TGFBR1, CAPZA1, TMEM220, ATP2B4, DDX18, NOXA1, SLFN13, DMAC2L, VPS37A, ALG13, CDC42BPB, LOC100270804, MIR195, NDUFS5, SYNCRIP, EMC3, PCMTD2, BRCC3, ZSCAN12, SPRTN, QTRT2, CAMSAP2, FKTN, SEC11A,
ALG5, WWOX, L3MBTL2, AIDA, ANXA11, CYBA, LAMTOR4, SIAH2, CANT1, DEK, WDR24, RPL23AP82, UPF2, KIAA1614, PKP3, RUVBL1, BRWD1, BLVRA, FLCN, UBXN2A, RBM41, RIOK3, FANCI, H2AC6, PIK3C3,
FCSK, DGCR6, SEC22A, OAS2, TAF1B, NAGPA, ABRACL, MAP2K5, LAMP1, KCNJ5-AS1, ZNF790, USP5, POLR3C, ZNF225, SDHAF4, PELP1, CCDC157, PCYOX1, SAMTOR, PIK3R1, ZNF804A, ABCD1, ATP5MF-PTCD1, COG6, EBLN2,
ZNF354C, TMEM200B, SEC23IP, TRMT112, SWI5, SIRT6, AKAP9, ATP6V0B, RWDD4, YJU2, LOC728819, TMEM131, INTS9, STRADA, ZBTB20, IMPACT, ATE1, LY96, LAMTOR5, HERC1, PSMB2, TMCC1, ARMC1, PTPN23, CRLF3,
TRIM61, TEFM, ADORA3, PAPSS1, MAEA, MED9, ZNF414, LCMT2, TXNDC11, HACL1, GLMP, FAM53A, RESF1, MX1, REXO4, RBM42, PMPCB, TCF4, WDR55, SMG5, PXMP4, HSD17B14, ZNF48, MTCP1, ZNHIT3,
RAB4B-EGLN2, DORIP1, HMGCS1, BPNT1, IL32, TRIT1, NECAP1, CFAP52, RTL10, ATAD5, C18ORF21, FAP, STIM1, ZNF71, FBXO8, WDR45B, LIAT1, TMEM263, METTL22, PREPL, FLJ42351, XRCC1, MICALL1, ARL1, PTX3,
TAB3, NIPSNAP3A, BORCS8-MEF2B, DTYMK, CASP9, GLRB, RPA1, TNRC6B, SLC25A16, PPP1R8, SULT1C4, DNPH1, PROS1, TRIM68, TIMM17B, KMT5C, ARL5B, SETX, ARHGAP23, OGFOD1, PTAR1, KIF1B, C1QTNF6, ADAMTS12, VWA5A,
SNRPB2, ZC3H7A, ANKRD13C-DT, MRPL12, RPL7A, POP5, MRPL15, TCTA, PSMC3IP, ZMAT5, CUL2, TTC28, TBCK, TMEM147, CCDC34, PEX11A, TUG1, CCDC51, ITPR2, MOSMO, MIDEAS, ZC2HC1A, NSMAF, AGPAT5, ATG13,
VPS45, SMIM26, EVC2, MIRLET7I, THOC3, SLC6A9, MIA3, ADGRL4, DICER1-AS1, SDF2, UXS1, PIGB, CDC42BPA, MED7, MIR4439, USP42, MIR3613, KBTBD2, SMAGP, XPO7, H4C13, SLC16A5, SPIN2B, POLI, RCAN3,
RABGGTB, RNF135, OTUD6B, TMEM94, GOLPH3, UGGT1, SPTSSA, EIF3L, DPF2, NCOA3, CUL3, POFUT4, TSNAX-DISC1, PAM, DYNLT3, PSMC3, RLIM, HBP1, FXYD5, LY6K, RAB5IF, ATG5, DTX3L, TARDBP, PGAP2,
TBC1D19, RBPMS, TRRAP, BCKDHB, EPAS1, CEP250, WDR59, ARHGAP42, CPQ, PGM5P2, ASB7, RGS9, KLHL11, HP1BP3, TRAPPC2, H4C3, FGF14-IT1, NUDT3, GTF3C5, PI4KB, TXN, ZBTB3, GHITM, ZNF318, CTDNEP1,
COQ9, TRIM66, ACSS1, RBIS, DENND1A, ERCC5, ATG2B, ICMT, DHX38, ZBTB1, SFXN4, PKN2, TMEM203, ITM2B, PKD2L2, SNF8, HOMER3, STK11IP, EXOC7, ZNF597, PHF12, VSTM5, HEBP2, INTS15, CHLSN,
RBM34, SLC40A1, INPP1, MTMR10, LOC100130950, SNRPE, MRPL38, CBX7, LOC730102, TMT1B, CARS1, RNF217, COX7B, ASXL2, ZNF222, MMACHC, SLC35E1, PSMD6, LIPT1, KTN1, STON1-GTF2A1L, OGT, ABCA11P, MICU2, TRPC1,
SNN, AFG1L, BBS1, SUPT7L, SNX8, POC1A, NELFCD, PPHLN1, COQ5, LOC100130880, RNF32, ABCC10, TMEM50B, MSANTD2, DNAJB9, BORCS8, CARD19, N4BP2, KRT10-AS1, PFKL, ZNF780B, RPL21, ANAPC2, LETMD1, CDS2,
ATP5MJ, MKS1, ATP5MK, MIR103A2, SCO1, FXR1, DUS1L, ZNF202, HIRA, COX6A1, FLT3LG, ZNF502, INO80E, FBXO43, PEX10, PDF, AMDHD1, ECI1, RPS20, LOC148413, BDP1, BROX, PAQR8, TTF1, LOC730101,
PPIL4, DSCC1, DNAH14, PACS1, CPOX, SHFL, SNORD56B, PIP4K2C, RECQL5, NYAP1, FCGRT, CTTN, GGACT, PPIC, RSAD1, RSBN1, EPHX2, GNPAT, EMC7, TMEM53, SLC7A6OS, YY1AP1, NAP1L1, C8orf76, RELL2,
DDX52, PHIP, RALY, LDOC1, MIR3936HG, ARL2-SNX15, TBCA, ERP44, MSL3B, MTF1, NOL8, IST1, SPTY2D1, WDR82, HBS1L, SLC35D1, AMN1, ZNF568, BBS4, KATNBL1, SNRPC, STAU2, HNRNPUL2-BSCL2, MERTK, SLC17A5,
EXD3, LYSET, COQ7, EPM2AIP1, GPR180, SAMD9L, MAP2K7, EBP, LCA5, ATP1A1-AS1, CDK20, SEPTIN5, LRRIQ3, TUBGCP3, DDX46, AGPS, MIR4799, THSD1P1, FAIM2, ATP6AP2, LAMTOR2, TIGD1, CHCHD1, COG5, AVPI1,
SLC35A2, RAP2C, SLC71A3P, WDR73, LRIG2, ZNF215, RSPH3, ALG10B, RFC4, BMPER, DERL1, TMEM106A, GRIK2, AGT, C18orf54, FARS2, SLMO2-ATP5E, DGUOK, LNP1, PALS1, QRSL1, MIR4256, CDCA5, DENR, ZNF594,
ZNF547, GMEB2, C1GALT1, ATP5F1B, MKRN2, CBR4, ZNF672, NDUFAF8, SLK, DNM1P46, CCDC61, LTBP3, RAB3D, ADD1, STON1, CWC15, NDUFB3, PIP4K2A, YIPF1, RNF182, ABCA5, SLC46A1, NPRL3, DBIL5P, CBLB,
CCNG1, IKBKB, NDOR1, HAUS6, GDPD4, PSMB11, PDS5A, MCM4, ADAMTS7, EXOSC7, CASP8AP2, ROBO4, SPATA2, PIP4P2, SLC33A2, TMED10, SLC35A5, MIR1538, MTG2, PPCS, TAMM41, MIR4309, METTL13, CMC4, SCLY,
SLC66A3, HHIPL1, SYDE1, DDX1, MMS22L, MPI, ZNF30, GAN, SIKE1, MIR1539, DNAJB1, ERN1, TRIM33, MRPL9, KRABD3, CIAO3, ALG1, NUDT22, TMED4, ACVR2A, SUPV3L1, IK, GPATCH2, SEC23B, RNF4,
AGBL2, RSPH4A, ZNG1E, ZNF461, UQCR10, TOX, HSPA14, EFS, H2BC10, CDC23, APBB3, SNORA26, SLC25A51, TARS3, DNASE2, JAK1, PLAAT3, DBI, XTBD1, UBQLN2, CDC14A, DHFR, ZXDB, FAM199X, RBM5,
CARF, NPHP1, ATP6V1G1, CPA5, PHLPP1, GUF1, TMEM208, VPS26C, GNL3L, PCCB, APPL1, PPP1R42, RNF126, RPS6KC1, NUBPL, TRPM4, PSMB7, GLE1, NR4A2, POLD3, PGK1, ZNF565, MOB3C, ZDHHC17, ALKBH4,
CCT7, NICN1, ERH, TBK1, SMARCAD1, GALNS, DNAJA3, ZSCAN23, MIR378D2, CASP12, LOC100129361, ZFP69B, LOC728323, HLA-E, GPATCH4, JUND, ADCK1, ZNF367, LOC81691, EIF2S3, LOC729506, NDUFB7, ZFP3, ADAMTS10, VEGFC,
TEX22, WDR5, FHIP1B, NT5C3B, WDR36, ZNF511, GNG2, MIR30A, HEXA, LYSMD1, SCRN3, LYAR, CATSPER2P1, TMEM144, COX7A2, SLC30A4, ZNF100, NSD3, SUGP2, PIK3CA, GNGT2, REX1BD, SNRNP27, PIGT, RPTOR,
ZNF512, DNAJC24, DAP3, B3GNT2, PRELID3B, CALCRL, HIRIP3, ZXDA, MIR1249, MCTS1, TENT2, ZFC3H1, SLIRP, TFIP11, POT1, KIF2C, C11orf71, TLCD1, TPI1P2, ANAPC1, D2HGDH, LRPPRC, DDX49, DDX31, PSCA,
STX17, LOC100507462, SCAMP1, THUMPD1, SUCO, ZNF544, SEC22C, WDR3, MRPS28, FABP3, SPRYD7, ESCO1, UBR1, UTP20, ARFIP2, FAXDC2, LSG1, USP18, PDIA3, ZNF701, SDE2, CINP, ZNF93, ATP6V1F, CCDC171,
DHRS4L2, MYO9A, CDIN1, TCP1, ERCC6, DGKA, PDE7A, ARID2, RCOR1, UNC13D, MIR4482, UBFD1, EIF5, PCCA, CFAP70, DERL2, ZNF528, GPATCH8, TSEN15, MANF, CLCN7, SPATS2, RFTN1, CCNT1, IL7R,
SRP9, PPP2R2A, MIR155HG, RALBP1, NUDT12, AP1M1, MIGA1, CEP78, SH3YL1, TGFBI, MECR, JAK3, C11orf52, STK32C, STARD4, VPS29, PACRGL, MARVELD1, ANXA4, TMEM140, NVL, MRPL1, RAD18, LIN7C, RAPGEF6,
ITGB1, ZDHHC1, MBIP, RSRC1, C10orf88, METTL6, RAB30, PIGN, GSK3B, ZNF576, THOC1, UBE4A, ENDOD1, MRE11, ADH1B, ELAVL1, C5orf22, SLC22A4, PPT1, DNAJC27-AS1, LLGL1, ZNF271P, INTS6L, HSDL2, IFT74,
LOC284865, VWA8, PDCD5, ZNF572, NPHP3-ACAD11, ARV1, FN3K, STAMBP, MLEC, SH3GLB1, RHNO1, FAM24B, ZSCAN30, VPS33A, MIR4741, ZNF778, POMT1, XAB2, KIF24, PAFAH1B1, RAD51AP1, PHKA1, ZNF830, SLC3A2, ELAC2,
ZDHHC4, MRPS11, TAPT1, IFT38, LHPP, CTNNB1, ULK3, HPDL, CRAT, PTGS2, RTL8A, OTUD1, PLEKHM3, ERI3, PEG10, SAP30BP, RBL1, BBS9, POMZP3, TMEM120A, DCTN1, RBM19, OSTC, DDX39A, NIT1,
MCM2, BUD23, LOC399815, SNHG1, YWHAH-AS1, S100A10, EAF1, ERCC6L2-AS1, H2AC15, MED30, SUPT6H, HSD11B1L, MRPS15, TMEM41B, CXCL2, DCLRE1B, IPO13, DIS3L, TOMM5, G3BP1, CCDC28A, SMIM11, RIMKLB, SLC9B1, SNORD2,
MLC1, ZCCHC4, SPAG9, PPP1R3F, LINC00028, OCRL, ZNF579, HMGXB3, RRN3, ADRM1, NUP214, HTRA3, ARFIP1, ITFG2, CDC42EP5, ARL6, LMO7, CLHC1, CRYL1, RAB2B, WHAMMP3, ZNF875, RPS4X, PSMD7, RAMAC,
TMEM183A, FBXO27, BTG4, CAB39, TMED1, FLI1, NCKAP5, TNKS2, SCN5A, PCNX2, RPL36A, SURF6, COPS3, NBAS, LOC284648, RPL5, VAMP3, LANCL2, RAB7A, AKTIP, MLKL, NOTCH2, SLFN11, EHHADH, RUNX2,
UBN2, HDAC11, AP3D1, COXFA4, VPS4A, ZNF429, COMMD3-BMI1, CCT6B, MTOR, TOR1B, TGIF1, MRPS25, CARINH, ZNF529, DNAAF8, TMEM126A, RPRD1A, STAR, ZBTB44, HIBADH, UGGT2, GNPDA1, ALDH3A2, OSBPL7, COX7C,
STMN1, PCNA, IL21R, TMEM176B, INPP4B, FNIP2, CLCC1, KDM6A, AUNIP, TACO1, ZNF788P, CACTIN, RHBDD1, ARL2, GTF2H2C_2, SLC35H1, GABARAPL2, YIF1B, SUGCT, CDK8, LINC00612, CSNK1D, USP54, SLC30A7, ZC3H8,
MIR611, FRG1BP, GPATCH3, ANKRD13A, ISYNA1, RO60, FLOT2, GALM, DBR1, DUSP22, ZXDC, HBBP1, BCL2L12, MRPL44, ZNF638, C1D, AKAP7, SLC25A15, MBOAT1, PGAP6, CIMAP3, GTF3C4, MRPL2, ACSM3, ZNF621,
ZNF230, STXBP4, PAXX, THOC7, RRAGB, POGK, SNORA6, CCDC59, RASGRF2, ZER1, SRSF1, GCLC, CD164, LOC100505841, CCDC102B, RBM26, ZFP14, UBE2A, CYB5R4, AP2S1, NOL11, ZFAND1, FKRP, HLCS, CXorf58,
SETD4, ELOVL5, NCLN, MKNK1, ZNF530, TCP11L1, PRDX4, LOC652276, MAU2, CMTR1, EPCIP-AS1, C16orf86, MUM1, TSLIG2, IPO8, BRD8, LRIF1, ZNF175, ARCN1, ZNF583, MIR1470, FHIT, TYK2, SCNM1, CHM,
ODF2, ZNF141, CSTB, RB1CC1, TMEM92, FBXL18, BRPF1, SYVN1, WASF2, ZNF35, SLC71A2, AKIRIN1, FSBP, OTUD4, TUBGCP4, ADAMTSL1, CEP120, LSM14A, BEND5, ANKRD33, MAF1, PPIEL, BAX, ZNF737, H2AC12,
RNASEH2C, TMEM9B, CFAP20DC, PPCDC, NGDN, SYNRG, BATF2, DNAJC19, LGMN, MIR3154, IZUMO1, PLPP7, LMF2, GTF3C2, SRSF6, BRAF, MON2, DR1, PEX19, ZC3H10, ATP6V1G2, ALG3, RABL3, AK9, NEK3,
EMC4, LGALS8, SUPT16H, SUSD1, STT3A, FAM76A, ARFGAP2, LRP12, IFI27L2, SGMS1, RNF8, SUMO2, ZNF160, DUS2, RAB11B, INTS11, SNX29P1, BLM, MIR4257, ACTR10, TBC1D9, MIR632, ARL15, FNBP1L, SLC35A4,
RPS19BP1, SPRED1, TMEM258, TTI2, H3-3A, SMN1, RPLP0, BRAP, TRIM25, VPS26A, UBA6, ALG14, ZNHIT1, PGBD1, ZGPAT, DYNLT2B, ZNF681, CLIP2, FAHD2A, ZNF343, CACFD1, CAMK2D, MED16, SEC61B, AP3S2,
STRAP, WDR11, SNRPG, LOC100288069, EXOSC3, CCNB1IP1, TMEM143, ZNF574, NUDT21, HMGN1, NNT, LARS2, CCDC191, ZKSCAN7, SMPD4, CCDC93, KLHL3, HIGD2B, BABAM1, ZC3H13, MRPS2, RRN3P2, TBXA2R, DHX40, NSMCE3,
PPP3CC, PARP9, ETFB, PTGES3, TMEM164, NDUFA2, LOC100506207, RRP1B, CRIPT, PLEKHJ1, TIMMDC1, ANKRD24, XPNPEP3, TOX4, UTP18, KICS2, CCSER2, TOR1AIP1, ATAD1, RPL22, LOC100506844, TCF25, MADD, PRXL2C, LOC100133091,
DEMA1, ZSCAN16, LRRC46, TRMU, ATP23, SMG8, MGC72080, RAB28, PRMT9, ZFPL1, RFX1, ABCA6, BLZF1, CRYZ, RAPGEF3, TTC4, ZNF302, TELO2, TWF1, FAM162A, RNMT, ILF2, AGBL3, TBC1D15, ZNF24,
LYPLAL1, TRA2A, RNF26, ATAD3A, CDC20, RRP7BP, WFDC1, FUCA2, ZSWIM1, CEP44, XBP1, TIMM13, GAB3, IFT25, DKC1, ZNF555, PEX1, ATP6V0C, C17orf67, ENG, SART3, CCDC6, MRPS22, NLRP1, HSPA2,
RSL24D1, WASHC5, MIR648, PNRC2, IFT70B, SCAF11, TOMM70, ZNF682, BANF1, NUDC, TMEM9, TCEAL3, ZFP2, MAP3K13, UROD, FAM149B1, RAB1B, PIGF, MROH2B, EFHD2, CHCHD5, WAPL, ARRDC1-AS1, NHLRC2, CMC2,
ZNF234, P2RX6, CHMP4A, CPA4, BLVRB, LINC00473, DRP2, PITHD1, TCEAL8, NINL, HNRNPUL2, ACYP2, ZNF783, ZSWIM2, WWP1, RAP1B, ATG9A, C9orf163, FHIP2A, LOC100131347, DTNBP1, DYNC2H1, WDR33, AP4S1, CCDC169,
CHFR, PPWD1, EDRF1, FILIP1L, OGDH, TET2, COL24A1, SGCE, CUTC, ZNF564, BTN3A3, SELENOI, DDX6, C5orf34, LUZP6, USP8, RPL15, YLPM1, ZCRB1, ZNF816-ZNF321P, HNRNPA3, C1orf220, TMEM88, H2BC5, SNRPD1,
SSR1, BLOC1S4, ACER3, CLEC11A, BTRC, EPC2, NIPBL, UQCC1, TSHZ3, ZNF492, CNOT6, HNMT, GALE, PIF1, PLOD3, HARBI1, SCAP, LOC441242, GPR107, PPP2R3B, LPIN1, UPRT, UBXN8, CCZ1, UPF3B,
NUBP1, ZNF223, APRT, ZNF256, UTP4, SMARCE1, H2BC6, KDM4D, ZNF629, MICOS13, SLC43A1, POLR3A, ZNF669, DNMBP-AS1, CIRSR, SEC62, ZNF121, SLC44A3, G3BP2, FAM168A, LY6S-AS1, NDFIP1, DOP1B, LSM6, TEX2,
GPAM, TMEM268, SAAL1, ZNF322, COPS7B, TNNC2, ASB8, DIS3L2, RWDD3, HSD17B11, NEMF, LOC389705, VBP1, GALC, PGAM1, IFT172, PGM5, LOC100652768, SRM, GNPDA2, FOXRED1, H2AC11, SPIN3, RBAK, RPN1,
KRABD1, FBXO33, HNRNPA0, LACC1, ZDHHC20, GOLGB1, EDN2, LOC285768, GCA, USP11, SLC25A43, VIT, ZMYM2, JOSD2, RPS6KB2, SAMD9, OSBPL1A, PLOD2, ANKRD26, ZNF546, MIR3917, BTAF1, KCTD7, MED31, COQ2,
UTP14A, TSSK6, COL12A1, TXN2, CEP57, MRM1, CMBL, DLD, ERGIC3, AZIN1, NMT2, MRPS14, RPN2, TRNAU1AP, CNOT8, NKAPL, FAM131A, SYTL3, UBOX5, TSPAN3, UTP6, ATM, SLC38A10, MAGOH, LAMTOR1,
MDH1, FBXW11, MRPL42, EIF2B5, ZNF707, LATS1, RARS1, VPS8, ZNF493, FANCF, TMEM79, ZMYND12, MIR4515, FRK, LMBR1L, MPHOSPH8, AP1AR, ZNF700, KPNA2, DISP1, TRIP6, THRAP3, COX15, CNTF, CENPL,
GPBP1, ZNF106, ZNF527, WDR53, SIRT3, ICAM1, CMSS1, WAC, IPPK, PARP3, PPP1R12C, CEP290, PDSS2, CGGBP1, NSUN6, COPB2, MTA3, ADO, PARG, PRMT7, DIS3, KRT80, SNORD83B, MRPL37, ALKBH8,
PCIF1, ZNF165, IDNK, SMYD3, FPGT-TNNI3K, RITA1, NUCKS1, NAA80, THG1L, ARSA, ZNF263, MYLK-AS1, DSP, M6PR, UBXN7, ZNF32, SF3B5, RBBP8, GOLGA3, IGBP1, CPT1C, MANEA, LOC100505622, RABGGTA, RBMXL1,
C11ORF48, DCAF4, ZMYM5, H2AC17, FUZ, ZNF880, GAS2L1, SLIRP-OT1, SCD, AMIGO2, TMEM8B, IMMP1L, SLC7A1, ZNF350, CASC2, LOC339803, RAD51, SAYSD1, CHIC1, FKBP9, TMEM184C, ESF1, BCAM, SYNJ2BP-COX16, SCAND3,
FBXO17, RICTOR, NRF1, ATOSA, LOC150776, BNIP3, RPUSD3, POLA2, PACC1, RNF114, NDUFB5, CCNB2, LOC100507564, FAM86HP, WIPF2, BSDC1, FBXW9, ALKBH3, PPP1CC, RPS10, ZBTB6, LZTFL1, EPRS1, LINS1, TMEM33,
PAK1IP1, LAMA2, NINJ1, MOB4, ZNF14, RNF32-DT, NCBP3, CELF1, ANKEF1, HMBS, NUCLEOLIN, LAMTOR3, ZNF829, SNORD46, PTPN4, CIAPIN1, CLEC2B, STARD3, KHSRP, CBX5, GPS1, NOLC1, PRKRIP1, FLVCR1-DT, ZNF709,
RPS6, TRAPPC8, NDUFA12, ACSF3, TTC3, PSMB1, CTSK, TRAPPC13, CHURC1-FNTB, OTUD7B, LOC100506023, SCML2, WBP4, ZNF462, HEXA-AS1, ZNF260, CCDC167, AFTPH, STK33, SEM1, DOK4, PANK3, RPL21P28, NHSL1-AS1, KIF16B,
ZNF358, IMPA1, DNAJB6, TTC39B, GFUS, MED13L, INTS5, NGRN, LOC100507053, LOC100287015, SMIM15, DLC1, TIGD6, THADA, MIR497, CDK5RAP2, HYAL3, DUS3L, ENTPD5, ABT1, NOP2, CWC25, CRBN, PPP5C, FOXO4,
SMG6, TTC7B, METTL18, TCF3, SSH3, IFT88, PSMD4, KLHL18, TASP1, AP1S2, CACNA1A, MRM2, NSMF, TPR, COQ8A, NDUFA3, BTBD2, TMEM35B, BCCIP, DHTKD1, ZNF510, ARMH1, MTMR6, CNTROB, SCFD1,
PIGY, DOCK1, HDAC3, NUDT16, NDUFB8, OTUD5, MIR4519, ZNF677, PRDX5, WDR12, F2RL2, WRAP73, KCTD18, ZNF484, RAP1GDS1, MTPN, TGIF2-RAB5IF, LOC100287944, DHRS4, RBM12B, YOD1, CAPRIN1, ZNF229, APTX, NAE1,
LHFPL1, ADAT2, ST7-AS1, ATXN7L2, SEC24D, TP53INP2, APOBEC3C, ANKFY1, LPCAT4, KMT2A, TMEM67, ZNF12, AVEN, TONSL, NR2F6, ACTR6, PPP4R2, RNPS1, MIR1234, THOC2, RPA2, OSTM1, HPS4, STOML1, PGM2,
RLF, LEPROTL1, ILF3, MIMS1, SPRING1, MARS1, PPP6R1, ZNF182, DHRS7, MRS2, TXNDC8, TMEM41A, DHCR7, TRAPPC12, USP48, CYTH3, AGO4, ATP8B3, PEX11G, TNFAIP8, TBC1D13, PDLIM1, TP53BP2, N4BP2L2, SH3TC1,
PPP4R3A, MRPL47, DNAL1, GALNT10, SKIC8, CEBPG, PREP, ZNF614, FUBP3, DZANK1, NIPA2, DDTL, IL15, KRCC1, RTKN2, ACTR5, ZNFX1, PAPSS2, SUCLA2, USF1, GATD1, PIGX, MRPL36, AGMAT, PIH1D2,
SLC16A13, PSEN1, GPATCH2L, PCF11, USP14, BTD, MINDY3, SMYD4, FRG1, LYPLA1, H2BC4, ZNF684, XPA, NDUFB2, RABEP1, RAD21-AS1, SMARCD3, CPSF4, AREL1, SF3A1, AIP, SDHAF1, ATP5F1A, ZSCAN31, GFER,
S100PBP, ZNF10, PPP4R3B, FBXO28, NRIP1, RAB11FIP3, SYTL1, SEPTIN7P2, TRNT1, KLHDC4, UBLCP1, MUL1, HSBP1, WASHC2A, ANAPC16, ZNF585A, LOC285626, CA13, PPME1, DMC1, SLC35D4, GATD3, UBA7, DEDD, ELMOD2,
NOAZFP, PBXIP1, ZNF841, LOC642846, NDUFB4, KIAA0753, TAF10, FKBP3, ANKRD17, TEKT2, ZNF28, SEC14L1, TFDP2, RPL13, CIMIP6, CRKL, RPL36A-HNRNPH2, KDM5C, SPART, ZDHHC21, NCOA4, ARFGEF1, HSPA9, ANKRD46, MAP1LC3C,
ZNF37BP, IFT70A, MIR933, SLC18B1, SPTLC3, MYL6B, DPY30, LRCH2, FAM185A, CNPY4, TEAD4, GOLGA5, PACRG, CCDC144BP, SNORD58A, DNAJC10, FAM161A, ERBIN, DCTN3, PEX3, ALG6, DAP, HSD17B7P2, NFKB1, ZNF91,
MDH1B, DLG5, NXT1, CEBPZ, ANKS3, EIF3H, ZC3H6, RXYLT1, SMIM7, CLDN1, CEP350, SLC25A20, ZNF81, C8orf48, ADRB2, NSMCE2, RPL38, MIR496, BOD1L1, N4BP1, CDV3, UBE2S, DDX60, ALKBH5, IKZF4,
LNX2, PLSCR4, ZNF767P, KCNT2, BCAT2, IREB2, PDCD6IP, LIG1, TMED3, ZMPSTE24, TNFSF12, ZNF524, IKBKG, ZNF26, SHROOM4, SMARCC2, P3H4, WDR44, TRIM5, IDS, ZNG1C, ANKLE2, MAGEH1, MIR4768, KLHL12,
LIPT2, ECT2, MFN1, WNT2, PEPD, SDHD, LOC375196, ZNF480, SNORD100, POLR3D, IDH3A, NAA30, MROH8, SPPL3, MRPL35, ZNF83, COL4A5, USP20, LINC00526, NDUFV1, CEP19, ABI3, U2AF1, POLR2J3, EPB41L4A-AS1,
S1PR1, DNAJA1, CNOT9, CLP1, NUP42, TXNRD3, CENPK, ZNF274, GALNT11, SMDT1, TMED2, IFT27, GATAD1, ZNF687, SOD1, PPP6R3, LOC100505715, SLC26A2, ELMOD3, ZNF445, SORD, ZNF599, HDAC5, GSTK1, VPS28,
MAST2, PLPBP, PDHA1, ARMC7, ZNF334, GDAP2, ZFYVE19, RABEPK, RPF2, TADA1, TFCP2, ANKH, ARF6, RGS17, BTBD9, IRF6, INPP5F, DIPK1A, BLTP2, TMEM138, MEDAG, MPND, DDX59, TSGA10, KLHL28,
KIZ, DMAP1, C22orf39, POM121, NRBP1, SIAH1, STARD7, ARHGEF18, LTBR, KPNA4, ANKRD36, NUDT1, NME6, XPNPEP2, TXNDC12, SLC35B1, PSME3, ARL5A, FBXO45, LONP1, MIR2861, PAFAH2, ENOPH1, AKAP13, TMEM54,
SRSF7, TRUB2, CHMP2B, ZDHHC5, PUS1, CHKA, ZNF497, EIF2S1, SUGP1, TMPPE, PSMA4, NKTR, CCPG1, SLC19A2, GGT5, GMPR2, ZFAND4, TAF6, ABCG2, EXOSC10, AAR2, POC5, SPG11, ARHGAP12, MRPS7,
ATF6, WDR20, TMCO6, LYPLA2, F10, MDN1, SERP2, SLC16A2, ATP6V1E1, MRPS26, APIP, NUDT19, SP2, INKA2, ADORA1, TSPAN10, SHISA5, ADPRS, PIGO, MIGA2, CCDC169-SOHLH2, TNFRSF14, OPTN, SON, BTBD7,
ZNF706, MIR4727, C8orf33, ZNF154, USP21, BRMS1L, MMAA, ZNF815P, FBXO4, HAX1, ZNF836, IRF7, MTX1, PRELID2, GDPD1, TUBB2A, SLC25A32, MAGED1, DCTN6, SLX4IP, UBE4B, GRK3, THAP2, TNKS, EXO5,
ANXA3, CALCOCO2, PSKH1, SNRPB, IQCB1, SMIM14, NUP133, MCM3AP, ADIPOR1, PRIM1, TMUB1, ATP6V1C1, ABHD18, PEMT, BIRC2, DNAJC17, ENO4, PWWP2B, OR2F2, HMGCL, CHCT1, CFDP1, PABIR3, ZRSR2, ZNF667,
PROSER1, RTP4, SPMAP1, CCDC71, IFIT1, COPS9, GPR137, TTLL5, WFDC3, CCDC82, SNORA49, PALB2, RFXAP, BDNF-AS, YEATS4, ANGPTL4, ANAPC4, RNASE4, APOC1, STK3, EIF3K, POLB, PSG6, CTSO, RFC1,
NDUFA13, FMR1, ZC3H15, CC2D2A, SGTB, BTN2A2, PIN4, DAW1, SPAG16, ALKBH1, FAM151B, LOC283922, HSPE1, TMSB15B, DMAC2, PPP1R37, SEMA4B, R3HDM4, CIBAR1-DT, ZNF557, ASAH2B, OMA1, LINC00161, ZNF8, LAMB2,
CREB5, ACP6, GSDMC, C17orf75, LONP2, TMEM240, LOC100272217, SNRPF, TUSC3, GMPR, HELQ, EWSR1, RPL22L1, ELP3, MON1B, POU2F2, ZNF143, OPA3, BUD13, UBR4, DDX23, ARFGAP1, PMVK, RRP7A, ATP5MC3,
ABHD10, ZFP64, SAMD8, ATP5PF, LYRM2, ZNF69, CLDN23, ZNF571, IMP3, TECPR1, CYCS, GLIPR1L1, NMB
